Organism: Homo sapiens
Source: ChEA3 tissue library, fibroblast
Content: genes co-expressed with the factor in samples of this tissue

Co-expressed genes (300):
TSPY20P, RP11-19P22.3, RP11-569H17.1, RP11-539E17.3, AF196972.10, RAB28P1, RP1-298M8.1, RP1-90J20.10, MTND5P41, TRAV9-2, RP11-350G8.4, HSFY5P, RP11-359P18.8, KRTAP20-3, RP11-23B7.4, RP1-276J11.3, CDY17P, RP11-309H21.4, RP11-74M13.3, IGHVII-78-1, CTD-3073N11.5, RAB9AP2, RAB9AP5, KRTAP22-1, RP1-91N13.1,
TSPY14P, RP11-373F14.2, IGHV3-25, RP11-17E15.1, RP11-536P16.3, RP11-432M8.20, RP4-657M3.2, POU5F1P7, IGKV2-10, AC007967.2, KRTAP20-4, TSPY23P, RP11-373F14.1, OR2AS2P, TSPY24P, AC005042.1, AC006499.9, AC007322.5, AC008622.1, AC008641.1, AC008746.10, AC010154.2, AC010518.3, AC011380.1, AC012363.1,
AC015818.6, AC016734.1, AC017019.1, AC018902.1, AC022210.1, AC026449.1, AC055866.1, AC063956.1, AC063956.2, AC069499.1, AC073130.2, AC087499.8, AC098784.1, AC104581.1, AC105009.1, AL135842.1, AL138751.1, AL158839.1, AL162426.1, AL356135.1, AP001888.1, CH17-184J24.3, CH17-184J24.4, CH17-184J24.5, CH17-212P11.6,
CH17-220P3.1, CH17-220P3.2, CH17-220P3.3, CR759815.1, CR847794.1, CT476828.1, CT476828.10, CT476828.12, CT476828.13, CT476828.14, CT476828.15, CT476828.16, CT476828.17, CT476828.18, CT476828.19, CT476828.2, CT476828.23, CT476828.24, CT476828.25, CT476828.3, CT476828.4, CT476828.6, CT476828.7, CT476828.8, CT476828.9,
CTD-2057D4.2, CTD-3216D2.4, CYP3A137P, DASS-397D15.4, DASS-397D15.5, DEFA1B, DUX4L12, FAM197Y1P, GS1-388B5.8, GU182339.6, GU182343.5, GU182352.6, GU182354.3, GU182354.5, GU182358.3, HCG19P, HLA-N, IGHD1-1, IGHD1-14, IGHD1-20, IGHD1-26, IGHD1-7, IGHD1OR15-1A, IGHD1OR15-1B, IGHD2-15,
IGHD2-2, IGHD2-21, IGHD2-8, IGHD3-10, IGHD3-16, IGHD3-22, IGHD3-3, IGHD3-9, IGHD3OR15-3A, IGHD3OR15-3B, IGHD4-11, IGHD4-17, IGHD4-23, IGHD4-4, IGHD4OR15-4A, IGHD4OR15-4B, IGHD5-12, IGHD5-18, IGHD5-24, IGHD5-5, IGHD5OR15-5A, IGHD5OR15-5B, IGHD6-13, IGHD6-19, IGHD6-25,
IGHD6-6, IGHD7-27, IGHJ1, IGHJ1P, IGHJ2, IGHJ6, IGHV1-14, IGHV1OR16-2, IGHV3-37, IGHV3-52, IGHV3-54, IGHV3-65, IGHVII-62-1, IGHVII-65-1, IGHVIII-11-1, IGHVIII-22-2, IGHVIII-5-2, IGKV2-36, IGKV2-38, IGKV2-4, IGKV3-34, KB-1582A10.2, KRT18P53, KRTAP19-11P, MAS1LP1,
MICG, MRPS5P3, MTND1P1, NMTRS-TGA3-1, OR2AQ1P, OR2T7, PRR20FP, RBMY2YP, RP1-197O17.3, RP1-66C13.2, RP11-1437A8.2, RP11-1437A8.7, RP11-145M9.2, RP11-147B8.3, RP11-157B13.10, RP11-168J5.2, RP11-23E10.5, RP11-23E10.7, RP11-324E6.8, RP11-32B5.4, RP11-366N18.5, RP11-395E19.5, RP11-417P24.1, RP11-432M8.4, RP11-467N20.8,
RP11-468N14.3, RP11-468N14.8, RP11-483E23.10, RP11-483E23.12, RP11-529J17.5, RP11-536P16.11, RP11-552E4.4, RP11-552J9.13, RP11-564H18.1, RP11-56L13.6, RP11-586K12.7, RP11-726G23.8, RP11-932O9.3, RP4-608O15.3, RP4-655C5.7, RP5-905H7.6, RP6-166C19.12, RP6-166C19.13, RP6-166C19.15, RP6-166C19.16, RP6-166C19.17, RP6-166C19.18, RP6-166C19.19, RP6-166C19.20, RP6-166C19.21,
RP6-166C19.23, RPL41P1, SPDYE13, ELOCP13, ELOCP35, TEX28P1, TEX28P2, TRBD1, TRBV8-1, TRDD1, TRDD2, TRDD3, TRDJ1, TRIM60P10Y, TRIM60P11Y, TSPY16P, TSPY25P, USP9YP17, USP9YP18, USP9YP24, USP9YP8, VN1R105P, WI2-1043J20.1, WI2-2221J1.1, XXBAC-BCX105G6.11,
ZNF736P2Y, RP11-284H12.1, AC005176.3, BPY2DP, HPRT1P3, MTCO1P56, RBMY2UP, RP11-139F9.1, RP11-317O24.3, RP11-340I6.11, RP11-344N17.13, RP11-42I10.3, RP11-790L1.3, RP11-812E19.12, RPS29P26, YWHAEP2, CTB-83J4.3, IGHD2OR15-2A, IGHD2OR15-2B, RP11-762J3.1, GU182338.2, GU182360.3, IGHV7-34-1, RP11-363E6.1, USP9YP11,
CDY2B, AC009491.1, RP11-548K12.11, IGLVI-20, DNAJC19P2, MTND3P20, RP11-5K16.3, RP11-475F14.1, RP11-593P24.4, CYP3A54P, GU182351.11, IGHVII-53-1, AC137675.1, RBMY1KP, RP1-85D24.4, IGHV1OR16-4, ELOCP9, AC103563.5, IGHJ2P, IGHVII-26-2, IGHVII-33-1, IGLV3-30, RP11-163I18.2, RP11-733D4.2, GU182353.5

Transcription factor: TGIF2LY (TGFB induced factor homeobox 2 like Y-linked)
